Prop1 (paired like homeodomain factor 1)
Mus musculus, UniBind robust binding sites

Method: ChIP-seq peaks with a well-placed motif match, within 1000 bases of a transcription start site; from most of the collection's experiments

Genes with a site, most supported first (1084):
Gm16041, Slco5a1, Mir30a, Gm10222, Gm28439, Gm28437, Gm28438, Lmbrd1, 1110002O04Rik, Lipt1, Slc67a2, Gm3489, Gm18303, Slc39a10, Gls, Aox4, Cflar, Trak2, Stradb, Mpp4, Als2, Wdr12, Nbeal1, Idh1, Acadl,
ENSMUSG00000094655, Cab39, Gm29097, Hdac4, Hdlbp, B230216N24Rik, Kdsr, Serpinb2, Nifk, Gm29657, Zranb3, Gm38026, Dstyk, Ppp1r15b, Zbed6, Zc3h11a, Atp2b4, Klhl12, Gm37935, Ppp1r12b, Zfp281, Platr23, Gm4258, Nek7, ENSMUSG00000096352,
Ptgs2, Ptgs2os, Ivns1abp, Nmnat2, Cacybp, 4933417C20Rik, Gm37212, Gm37328, Gm38329, Suco, Fmo1, Fmo2, ENSMUSG00000092188, Gm20743, Gm32569, Pou2f1, Gm26665, Hsd17b7, 3110045C21Rik, Uhmk1, 4930500M09Rik, Ifi211, Ifi203, Opn3, Chml,
Cep170, Zbtb18, Drc8, Rab3gap2, Bpnt1, Lyplal1, 1700023G09Rik, Gpatch2, ENSMUSG00000094131, A730013G03Rik, Mir205, Ulbp1, ENSMUSG00000112146, Gm22546, Gm24343, Gm48844, Gm47710, Ccdc28a, ENSMUSG00000096977, Bclaf1, ENSMUSG00000069713, Pde7b, Echdc1, ENSMUSG00000110830, Trdn,
Gm47845, Clvs2, Gm15939, ENSMUSG00000046463, Marcks, Gm48486, Gm16364, ENSMUSG00000090708, Gm47388, ENSMUSG00000088322, Gm48053, Ddx50, Hnrnph3, Pbld2, 1700023F02Rik, 1110002J07Rik, Gm26576, Arid5b, Ank3, Gm35721, Tmem259, ENSMUSG00000095615, Stk11, Tdg, Glt8d2,
Txnrd1, Gm38560, Abtb3, Igf1, Gm48752, Slc17a8, Gm32468, Mir1931, Metap2, Cep83, Cep83os, Gm34297, Gm36283, Thap2, Avpr1a, ENSMUSG00000112237, Tsfm, Apon, Gm26347, Tmem198b, Pes1, Ap1b1, Cobl, Sec61g, Cep68,
Sertad2, Vps54, Otx1, ENSMUSG00000077621, Commd1, Sptbn1, Asb3, Erlec1, Bod1, Adra1b, Gm37312, Trim7, Cdk2ap1rt, Mrnip, Zfp354b, Gm25930, Gemin5, Cops3, Alkbh5, Mmgt2, Slc25a35, Zfp3, Srr, Smg6, Myo1c,
Rph3al, Atad5, Zfp207, ENSMUSG00000064856, Tada2a, Znhit3, ENSMUSG00000088230, Gm26439, Gm11491, ENSMUSG00000095969, ENSMUSG00000099291, ENSMUSG00000104856, ENSMUSG00000098641, ENSMUSG00000104896, ENSMUSG00000098925, ENSMUSG00000105115, C030037D09Rik, Ankrd40, Tmem92, Zfp652, Zfp652os, ENSMUSG00000098827, Med24, Smarce1, Gm11940,
Rundc1, Gm27029, Ptges3l, ENSMUSG00000065251, ENSMUSG00000065944, Tmub2, Ubtf, Gpatch8, Fzd2, Pecam1, Milr1, Abca5, Sox9, Gm23699, Tha1, ENSMUSG00000043993, Myadml2, Asxl2, 1110002L01Rik, Ttc32, Gm48227, Gm48100, Gm33308, ENSMUSG00000079143, Polr1f,
Hdac9, ENSMUSG00000052376, ENSMUSG00000077613, Nova1, Scfd1, Gm47431, ENSMUSG00000064489, ENSMUSG00000064663, ENSMUSG00000096349, Ppp2r3c, Prorp, Pole2, Gm47545, ENSMUSG00000113278, Gm39473, Fntb, Rdh11, Rad51b, Zfyve26, Gm47767, Med6, Fam161b, Coq6, Eif2b2, Acyp1,
Nek9, Cipc, Sptlc2, ENSMUSG00000080680, Dio2, Gm26512, Gm47109, Gm47132, Calm1, Papola, Dync2i1, ENSMUSG00000088797, ENSMUSG00000053499, Zmynd11, Tbce, H2ac13, H3c10, ENSMUSG00000105014, H2bc14, Gm11333, ENSMUSG00000113440, ENSMUSG00000104750, H3c6, H2bc8, H2ac8,
ENSMUSG00000104771, H2bc6, ENSMUSG00000080741, Serpinb9b, Cdyl, Ppp1r3g, Txndc5, ENSMUSG00000114638, Gm48056, Edn1, Ranbp9, Tes3-ps, Iars1, Cks2, Gm48548, 4833439L19Rik, 1700066J03Rik, ENSMUSG00000095905, ENSMUSG00000113504, Gm48228, Gm47418, Rslcan18, Zfp595, Zfp58, Mtrr,
Arsk, Skic3, Arrdc3, Mef2c, Arsb, Poc5, Plp2rt, Gm8756, Gm5086, Rps18-ps4, Fcho2, Mast4, Pde4d, Mocs2, Isl1, Zbtb35, Zswim8, Arf4, ENSMUSG00000090861, Nt5dc2, Ncoa4, ENSMUSG00000115813, Gm24998, Bmpr1a, Gm49123,
Mettl17, Homez, Zmym5, 2410022M11Rik, Eef1akmt1, 1700039M10Rik, Fgf9, Sacs, 4930556J02Rik, Kif13b, ENSMUSG00000114618, Gm49293, Gm25517, Gm30246, Vwa8, Diaph3, Obi1, 9330188P03Rik, Mbnl2, Rimoc1, Tars1, Retreg1, Gm49216, Gm34150, Zfp706,
Gm26766, Atp6v1c1, Zfpm2, Gm49524, Csmd3, Trps1, Has2, Has2os, Tg, 1700012I11Rik, ENSMUSG00000115693, Slc45a4, Rbfox2, Gm49411, Gtpbp1, Gm23220, 8430426J06Rik, Ppp6r2, ENSMUSG00000116237, Gm49173, Tmem106c, Senp1, ENSMUSG00000097150, Tuba1b, ENSMUSG00000116223,
ENSMUSG00000090500, Tmt1a, Gm10830, ENSMUSG00000101356, Fgd4, ENSMUSG00000096434, ENSMUSG00000088049, 2510009E07Rik, ENSMUSG00000087979, St6gal1, Mir28a, Gm4524, Atp13a4, ENSMUSG00000116570, Gm49404, ENSMUSG00000116793, Muc20, 1700007L15Rik, ENSMUSG00000095033, Gm49653, Eaf2, Golgb1, Gm49599, ENSMUSG00000084602, 4932412D23Rik,
Zbtb20, Tmprss7, Gm15640, ENSMUSG00000102101, Cldnd1, 4930453N24Rik, Pou1f1, Gm49631, Hspa13, Usp25, Mir99ahg, Mir155hg, Gm49570, Rwdd2b, Map3k7cl, Il10rb, Atp5po, ENSMUSG00000087190, Mrps6, Gm23352, Psmb1, Prdm9, Rgmb, Zfp53, Zfp945,
6330415G19Rik, Kctd5, Mettl26, Hmga1, Gm49774, BC004004, Gm36199, ENSMUSG00000117575, Hsf2bp, Gm26549, Zfp563, H2-T22, Gm6034, Cenpq, Mmut, Rcan2, ENSMUSG00000089849, ENSMUSG00000096425, Nfya, Tbc1d5, Kat2b, Gm17133, Dreh, 4930583I09Rik, Myl12a,
Snord92, Gm26749, Gm17315, Gm37555, Gm49985, Crem, Epc1, Wac, ENSMUSG00000117505, Riok3, Osbpl1a, Zfp521, Rmp24, Nrep, Gm10549, Apc, Pkd2l2, ENSMUSG00000088059, Mir1949, Snhg4, Gm50163, Gm50199, Pcdhgc3, Rnf14, Gm23205,
Gm15336, Tcerg1, ENSMUSG00000118002, ENSMUSG00000088804, Zfp608, Gm4221, ENSMUSG00000118153, Lmnb1, Smim3, Gm26403, Spink13, Onecut2, Mc4r, Seh1l, Gm26910, Gm30641, Tcf4, Cxxc1, Adnp2, Zfp516, Tshz1, Ppp6r3, Malat1, Gm37376, ENSMUSG00000043488,
Neat1, Cox8a, Gm49403, ENSMUSG00000117700, Gm50276, ENSMUSG00000053279, Zfand5, A930007I19Rik, Il33, Cstf2t, Lipn, Stambpl1, Ifit2, Tnks2, Cwf19l1, ENSMUSG00000100417, Add3, Gm50440, Sfxn4, Fam107b, Gm37851, Pfkfb3, Skida1, ENSMUSG00000081139, Etl4,
Pdss1, ENSMUSG00000069136, Il1rn, Gm37139, Swi5, ENSMUSG00000085987, C230014O12Rik, Dab2ip, Gm13446, Gm13556, Nek6, ENSMUSG00000085201, Zeb2, Zeb2os, ENSMUSG00000098566, Gm28639, Rbms1, ENSMUSG00000088340, Tbr1, Fign, Scn2a, Mir7224, Gm37964, Gm13614, Dlx2,
Gm13652, ENSMUSG00000100303, Ift70a1, Nckap1, Gm22652, Itgav, Ctnnd1, Ypel4, Ddb2, Alkbh3os1, Hsd17b12, ENSMUSG00000075020, Ttc17, 2810002D19Rik, Gm13996, Gm13881, Arhgap11a, ENSMUSG00000085222, Eif2ak4, Knl1, Gm14207, Oip5os1, Mapkbp1, Hypk, Serinc4,
ENSMUSG00000081967, Ctdspl2, Mageb3, Spg11, Bloc1s6, Bloc1s6os, Myef2, Secisbp2l, Gabpb1, ENSMUSG00000098024, Ap4e1, Gm14011, Cenpb, Cds2, Plcb4, Btbd3, Nxt1, Gzf1, Tbc1d20, Tm9sf4, Gdf5, Snhg17, Gm14221, Pkig, Stk4,
Elmo2, ENSMUSG00000092849, Rtf2, LOC118568483, Gm17308, Mrps28, Tpd52, Impa1, Bhlhe22, Armc1, Cp, Ect2, 1700125G22Rik, Fndc3b, Mir466q, Gm37024, Kcnmb3, Actl6a, Gm17835, Cetn4, Bbs12, Gm43439, ENSMUSG00000105258, D3Ertd751e, Sclt1,
Gm2447, Gm43472, Spart, Mbnl1, Mme, Gm34240, Slc33a1, Gm26850, Gm22279, Tiparp, 4931440P22Rik, ENSMUSG00000103620, Shox2, Rsrc1, Rapgef2, Gm3513, ENSMUSG00000102191, ENSMUSG00000087902, Gm42812, Rps3a1, Gm37933, Dclk2, 1700113A16Rik, Gm42814, Gm24608,
Mir7669, Ilf2, Vps72, Tnfaip8l2, Gm43135, Csde1, Nras, ENSMUSG00000088016, St7l, Capza1, Gm43848, Gm43097, Bcar3, Arln, 4933405D12Rik, Ndst3, Tram1l1, Dnai3, Gm16325, Dnajb4, Cryz, Tyw3, Wls, Fam110b, Tmem67,
Osgin2, Ccnc, Coq3, Ufl1, ENSMUSG00000087316, Dnaja1, Gm12405, Vcp, ENSMUSG00000085654, Pakap, Txndc8, Lpar1, Ugcg, Gm12910, Pole3, 4933430I17Rik, ENSMUSG00000086139, Cdk5rap2, Gm11228, ENSMUSG00000092661, Gm27046, Gm12421, Hacd4, Gm49891, Wincr1,
Elavl2, Usp1, Atg4c, Itgb3bp, Pde4b, Scp2, Coa7, Cdkn2c, Mast2, Ipp, Tesk2, ENSMUSG00000088845, Ptch2, ENSMUSG00000095676, Gm12828, Rimkla, Mfsd2a, ENSMUSG00000086443, Mycbp, ENSMUSG00000054304, Gm12915, Thrap3, Gm25323, Clspn, Zmym4,
Pef1, Snora44, Snora16a, Snhg12, ENSMUSG00000105911, Med18, Gm29942, ENSMUSG00000098693, Stmn1, Rsrp1, ENSMUSG00000089199, ENSMUSG00000087943, ENSMUSG00000092909, Fbxo6, H6pd, Gatad1, Gm22897, ENSMUSG00000106272, Gm37153, Tmem243, Elapor2, Gm15734, Sema3a, Srpk2, ENSMUSG00000096832,
ENSMUSG00000105987, ENSMUSG00000095205, Snhg26, Klhl7, Nub1, Gm22656, Paxip1, Il6, Hadha, Hadhb, Preb, Slc5a6, Atraid, Depdc5, ENSMUSG00000081618, Gm42507, Mrfap1, Rab28, Bod1l, ENSMUSG00000029089, Gm43605, Zcchc4, Gm10441, Gm17977, Gm42639,
Tbc1d1, Tlr1, Chrna9, Slc30a9, Gm42466, Atp8a1, Gm5108, Yipf7, Gm42569, Dcun1d4, ENSMUSG00000106756, Ccng2, Anxa3, Gm11111, Prkg2, Sec31a, Abraxas1, Gm43514, Spp1, Pkd2, Gbp9, Gbp8, Gbp4, Gm26387, Gm16019,
Tmem119, ENSMUSG00000081282, ENSMUSG00000086849, ENSMUSG00000086847, Gm42748, Gm15842, Gm43360, Gm38102, AI480526, Cfap251, Kntc1, Rsrc2, Rabgef1, Gm43483, Prkrip1, Fis1, Nyap1, Zscan21, Uncx, Tnrc18, Kpna7, Zkscan5, Rnf6, Gtf3a, Mtif3,
Medag, ENSMUSG00000106674, N4bp2l2, Bet1, Gm37883, Asb4, Thsd7a, Gm26021, Ahcyl2, Lncpint, Akr1b1, Fmc1, Tbxas1, Epha1, Rny3, Rny1, Creb5, Abcg2, Smarcad1, Gm44172, Immt, Gm44771, Gm44202, Gm44941, Tia1,
Nfu1, Lrig1, ENSMUSG00000094510, Mitf, Foxp1, Edem1, Rad18, Gm43912, Tatdn2, Pparg, Gm44079, Washc2, 9530062K07Rik, Il17ra, Gm44120, Gm22362, Dusp16, Fam234b, Gm43909, Stk38l, Gm44022, ENSMUSG00000070995, Etfbkmt, Resf1, Cnot3,
ENSMUSG00000085039, Leng8, D030047H15Rik, ENSMUSG00000109724, Zfp324, Dhx34, ENSMUSG00000097266, Exoc3l2, Apoc2, Rpl7a-ps8, Prx, ENSMUSG00000087371, Cox7a1, 1700020L13Rik, Wdr62, Dpy19l3, AI987944, Gm17102, Ptov1, Med25, Tph1, Ldha, Misfa, Mrgprb8, Gm29296,
Selenos, Gm45081, ENSMUSG00000087834, Lins1, Nr2f2, Gm28744, ENSMUSG00000108812, Chd2, Akap13, ENSMUSG00000108861, Gm39043, Gm45220, Crebzf, Rab30, Myo7a, Folr1, Nup98, Pgap2, Rrm1, Sbf2, Gm21123, Ctr9, Usp47, Gm44777, Syt17,
Coq7, Mosmo, ENSMUSG00000097343, Tnrc6a, Bola2, Slx1b, Zfp689, B130055M24Rik, Wdr11, Nsmce4a, Zranb1, ENSMUSG00000050066, Echs1, Gm17387, Gm45231, Defb51, Slc20a2, Adam9, Nsd3, Pofut3, ENSMUSG00000110015, ENSMUSG00000110130, 5430403N17Rik, Fgl1, Pcm1,
Enpp6, Spata4, ENSMUSG00000089708, ENSMUSG00000109930, Gm45518, Psd3, Hmgxb4, Gm45714, Zfp827, Gm8079, Tecr, Adgrl1, Gm26887, Gadd45gip1, Calr, ENSMUSG00000087685, Tent4b, Gm45640, Gm6658, ENSMUSG00000110710, Arl2bp, Gm7418, 1600027J07Rik, Cenpt, Mir7074,
Slc12a4, Nfatc3, Gm27956, Zfp90, Rpl10-ps2, Fcsk, Ddx19a, Mon1b, Gm26971, Gse1, Mir7687, 1700016A09Rik, Afg3l1, Cwf19l2, Casp12, Gm20416, Cep126, Maml2, Cep57, Tyk2, Dpy19l1, Gm47772, Gm31408, ENSMUSG00000103259, Or10d3,
ENSMUSG00000111504, Hspa8, ENSMUSG00000111511, ENSMUSG00000111726, Tbcel, Arhgef12, Gm30373, Rps25, Phldb1, Ift46, Atp5mg, ENSMUSG00000111082, Ncam1, ENSMUSG00000094255, Sik2, Gm47887, Gm36940, Hmg20a, Peak1, Gm33180, Gm49334, ENSMUSG00000052143, Tle3, ENSMUSG00000074256, Map2k5,
Gm16759, ENSMUSG00000095892, Snx1, Rps27l, Cgnl1, Tcf12, Gm37663, Atosa, Arpp19, ENSMUSG00000110919, Filip1, Irak1bp1, ENSMUSG00000111874, Zfp949, Plscr4, Tfdp2, Nmnat3, Gm37113, Faim, Msl2, Dnajc13, Ip6k1, Nicn1, Qars1, Impdh2,
Ip6k2, Gm23034, Cdc25a, Lrrfip2, Gm31410, D730003K21Rik, Eomes, Itga9, Gm35454, Gm35501, Gm47145, Sacm1l, Gm2774, Usp27x, Gm14379, Gm14636, Akap17b, Mcts1, Xiap, Rtl8a, Gm26312, Vma21, Gm14748, Klhl15, Pja1,
Ftx, ENSMUSG00000099126, Cstf2, Trmt2b, Rnf128, Kdm5c, Nbdy, Pdha1, Mid1
